Organism: Homo sapiens
Source: Harmonizome dataset ENCODE Transcription Factor Targets (part 1 of 4)
Set type: transcription factor
Association: target gene-transcription factor associations by binding of transcription factor near transcription start site of gene
Measurement: transcription factor DNA-binding by ChIP-seq

Genes (10926):
A2M A2ML1 A4GALT A4GNT AAAS AACS AADACL3 AADACL4 AADAT AAGAB AAK1 AAMDC AAMP AANAT AAR2 AARD AARS1 AARS2 AARSD1 AASDH AASDHPPT AASS AATF ABAT ABCA1
ABCA11P ABCA15P ABCA17P ABCA2 ABCA3 ABCA4 ABCA5 ABCA7 ABCA8 ABCB10 ABCB11 ABCB4 ABCB6 ABCB7 ABCB8 ABCB9 ABCC1 ABCC10 ABCC13 ABCC2 ABCC3 ABCC4 ABCC5 ABCC8 ABCD1
ABCD2 ABCD3 ABCD4 ABCE1 ABCF2 ABCF3 ABCG1 ABCG2 ABCG4 ABCG5 ABCG8 ABHD1 ABHD10 ABHD11 ABHD12 ABHD12B ABHD13 ABHD14A ABHD14A-ACY1 ABHD14B ABHD15 ABHD16B ABHD17A ABHD17B ABHD17C
ABHD18 ABHD2 ABHD3 ABHD4 ABHD5 ABHD6 ABHD8 ABI1 ABI2 ABI3 ABITRAM ABL1 ABL2 ABLIM2 ABLIM3 ABO ABR ABRACL ABRAXAS1 ABRAXAS2 ABT1 ABTB1 ABTB2 ABTB3 ACAA1
ACAA2 ACACA ACACB ACAD10 ACAD11 ACAD8 ACAD9 ACADL ACADM ACADS ACADSB ACADVL ACAN ACAP1 ACAP2 ACAP3 ACAT1 ACAT2 ACBD3 ACBD4 ACBD5 ACBD6 ACBD7 ACCS ACD
ACE ACE2 ACER2 ACER3 ACHE ACIN1 ACKR1 ACKR2 ACKR3 ACKR5 ACLY ACO1 ACO2 ACOT1 ACOT11 ACOT12 ACOT13 ACOT2 ACOT4 ACOT7 ACOT8 ACOT9 ACOX1 ACOX2 ACOX3
ACOXL ACP1 ACP2 ACP3 ACP5 ACP6 ACRBP ACSBG1 ACSBG2 ACSF2 ACSF3 ACSL1 ACSL3 ACSL4 ACSL5 ACSL6 ACSM3 ACSM4 ACSS1 ACSS2 ACSS3 ACTA1 ACTA2 ACTB ACTBL2
ACTC1 ACTG1 ACTG2 ACTL10 ACTL6A ACTL6B ACTL7A ACTL7B ACTL9 ACTMAP ACTN1 ACTN2 ACTN3 ACTN4 ACTR10 ACTR1A ACTR1B ACTR2 ACTR3 ACTR3B ACTR3C ACTR5 ACTR6 ACTR8 ACTRT3
ACVR1 ACVR1B ACVR1C ACVR2A ACVR2B ACVRL1 ACY1 ACY3 ACYP1 ACYP2 ADA ADA2 ADAD2 ADAM10 ADAM11 ADAM12 ADAM15 ADAM17 ADAM19 ADAM1A ADAM21 ADAM22 ADAM23 ADAM28 ADAM30
ADAM33 ADAM3A ADAM5 ADAM6 ADAM8 ADAM9 ADAMTS1 ADAMTS10 ADAMTS12 ADAMTS13 ADAMTS14 ADAMTS15 ADAMTS16 ADAMTS17 ADAMTS18 ADAMTS19 ADAMTS2 ADAMTS20 ADAMTS3 ADAMTS4 ADAMTS5 ADAMTS6 ADAMTS7 ADAMTS8 ADAMTS9
ADAMTS9-AS2 ADAMTSL1 ADAMTSL2 ADAMTSL3 ADAMTSL4 ADAMTSL5 ADAP1 ADAP2 ADAR ADARB1 ADARB2 ADARB2-AS1 ADAT1 ADAT2 ADAT3 ADCK1 ADCK2 ADCK5 ADCY1 ADCY10 ADCY2 ADCY3 ADCY4 ADCY5 ADCY6
ADCY8 ADCY9 ADCYAP1 ADCYAP1R1 ADD1 ADD2 ADD3 ADGB ADGRA1 ADGRA2 ADGRA3 ADGRB2 ADGRB3 ADGRD1 ADGRD2 ADGRE2 ADGRE5 ADGRF2P ADGRF3 ADGRF4 ADGRG1 ADGRG2 ADGRG3 ADGRG5 ADGRG6
ADGRL1 ADGRL2 ADGRL4 ADGRV1 ADH1B ADH5 ADH7 ADHFE1 ADI1 ADIG ADIPOQ ADIPOR1 ADIPOR2 ADIRF ADISSP ADK ADM ADM2 ADNP ADNP2 ADO ADORA1 ADORA2A ADORA2A-AS1 ADORA2B
ADPGK ADPRH ADPRHL1 ADPRM ADPRS ADRA1A ADRA1B ADRA1D ADRA2A ADRA2B ADRA2C ADRB1 ADRB2 ADRB3 ADRM1 ADSL ADSS1 ADSS2 ADTRP AEBP1 AEBP2 AEN AFAP1 AFAP1L1 AFAP1L2
AFDN AFDN-DT AFF1 AFF2 AFF4 AFG1L AFG3L1P AFG3L2 AFMID AFTPH AGA AGAP1 AGAP11 AGAP2 AGAP3 AGAP7P AGBL2 AGBL3 AGBL4 AGBL5 AGER AGFG1 AGFG2 AGGF1 AGK
AGL AGMAT AGO1 AGO2 AGO3 AGO4 AGPAT1 AGPAT2 AGPAT3 AGPAT4 AGPAT4-IT1 AGPAT5 AGPS AGRN AGTPBP1 AGTR1 AGTRAP AHCTF1 AHCY AHCYL1 AHCYL2 AHDC1 AHI1 AHI1-DT AHNAK
AHNAK2 AHR AHRR AHSA1 AHSA2P AHSP AIDA AIF1L AIFM1 AIFM2 AIFM3 AIG1 AIM2 AIMP1 AIMP2 AIP AIPL1 AIRE AIRIM AJAP1 AJM1 AJUBA AK1 AK2 AK3
AK4 AK5 AK7 AK8 AK9 AKAIN1 AKAP1 AKAP10 AKAP11 AKAP12 AKAP13 AKAP14 AKAP17A AKAP4 AKAP5 AKAP6 AKAP7 AKAP8 AKAP8L AKAP9 AKIP1 AKIRIN1 AKIRIN2 AKNA AKNAD1
AKR1A1 AKR1B1 AKR1B10 AKR1B15 AKR1C8 AKR1D1 AKR1E2 AKR7A2 AKR7A2P1 AKR7A3 AKT1 AKT1S1 AKT2 AKTIP ALAD ALAS1 ALCAM ALDH16A1 ALDH18A1 ALDH1A1 ALDH1A2 ALDH1A3 ALDH1B1 ALDH1L1 ALDH1L2
ALDH2 ALDH3A1 ALDH3A2 ALDH3B1 ALDH4A1 ALDH5A1 ALDH6A1 ALDH7A1 ALDH8A1 ALDH9A1 ALDOA ALDOB ALDOC ALG1 ALG10 ALG10B ALG11 ALG12 ALG13 ALG14 ALG2 ALG3 ALG5 ALG6 ALG8
ALG9 ALK ALKAL1 ALKAL2 ALKBH1 ALKBH2 ALKBH3 ALKBH4 ALKBH5 ALKBH6 ALKBH7 ALKBH8 ALLC ALMS1 ALOX12 ALOX12P2 ALOX15 ALOX15B ALOX15P1 ALOX5 ALOX5AP ALPI ALPK1 ALPK2 ALPK3
ALPL ALS2 ALS2CL ALX1 ALX3 ALX4 ALYREF AMACR AMBP AMD1 AMDHD1 AMDHD2 AMER1 AMER2 AMER3 AMFR AMH AMHR2 AMIGO1 AMIGO2 AMIGO3 AMMECR1 AMMECR1L AMN AMN1
AMOT AMOTL1 AMOTL2 AMPD2 AMPD3 AMPH AMT AMZ1 AMZ2 AMZ2P1 ANAPC1 ANAPC10 ANAPC11 ANAPC13 ANAPC15 ANAPC16 ANAPC2 ANAPC4 ANAPC5 ANAPC7 ANG ANGEL1 ANGEL2 ANGPT1 ANGPT2
ANGPT4 ANGPTL1 ANGPTL4 ANGPTL5 ANGPTL6 ANGPTL7 ANGPTL8 ANK1 ANK2 ANK3 ANKAR ANKDD1A ANKEF1 ANKFY1 ANKH ANKHD1 ANKHD1-EIF4EBP3 ANKIB1 ANKK1 ANKLE1 ANKLE2 ANKMY1 ANKMY2 ANKRA2 ANKRD1
ANKRD10 ANKRD11 ANKRD12 ANKRD13A ANKRD13B ANKRD13C ANKRD13C-DT ANKRD13D ANKRD16 ANKRD17 ANKRD18A ANKRD18B ANKRD18DP ANKRD19P ANKRD2 ANKRD20A11P ANKRD20A2P ANKRD20A3P ANKRD20A5P ANKRD22 ANKRD23 ANKRD24 ANKRD26 ANKRD27 ANKRD28
ANKRD29 ANKRD31 ANKRD33 ANKRD33B ANKRD34A ANKRD34B ANKRD34C ANKRD35 ANKRD36 ANKRD36B ANKRD36BP2 ANKRD37 ANKRD39 ANKRD40 ANKRD40CL ANKRD42 ANKRD44 ANKRD45 ANKRD46 ANKRD49 ANKRD50 ANKRD52 ANKRD53 ANKRD54 ANKRD55
ANKRD6 ANKRD62P1-PARP4P3 ANKRD63 ANKRD65 ANKRD9 ANKS1A ANKS1B ANKS3 ANKS4B ANKS6 ANKZF1 ANLN ANO1 ANO10 ANO2 ANO3 ANO4 ANO5 ANO6 ANO7 ANO8 ANO9 ANOS1 ANP32A-IT1 ANP32B
ANP32E ANPEP ANTXR1 ANTXR2 ANTXRL ANXA1 ANXA11 ANXA2 ANXA2P2 ANXA2R ANXA3 ANXA4 ANXA5 ANXA6 ANXA7 ANXA9 AOAH AOPEP AOX1 AP1AR AP1B1 AP1G1 AP1G2 AP1M1 AP1M2
AP1S1 AP1S2 AP1S3 AP2A1 AP2A2 AP2B1 AP2M1 AP2S1 AP3B1 AP3B2 AP3D1 AP3M1 AP3M2 AP3S1 AP3S2 AP4B1 AP4E1 AP4M1 AP4S1 AP5M1 AP5S1 AP5Z1 APAF1 APBA1 APBA3
APBB1 APBB1IP APBB2 APBB3 APC APC2 APCDD1 APCDD1L APEH APEX1 APEX2 APH1A APH1B API5 APIP APLF APLN APLP1 APLP2 APMAP APOA1 APOA2 APOA4 APOA5 APOB
APOBEC1 APOBEC2 APOBEC3B APOBEC3C APOBEC3D APOBEC3F APOBEC3G APOBEC3H APOBEC4 APOBR APOC1 APOC1P1 APOC2 APOC3 APOC4 APOC4-APOC2 APOD APOE APOF APOL1 APOL2 APOL6 APOLD1 APOM APOO
APOOL APP APPBP2 APPL1 APPL2 APRG1 APRT APTX AQP1 AQP10 AQP11 AQP3 AQP4-AS1 AQP5 AQP6 AQP7 AQP8 AQP9 AQR AR ARAF ARAP1 ARAP2 ARAP3 ARB2A
ARB2BP ARC ARCN1 AREG AREL1 ARF1 ARF3 ARF4 ARF5 ARF6 ARFGAP1 ARFGAP2 ARFGAP3 ARFGEF1 ARFGEF2 ARFGEF3 ARFIP1 ARFIP2 ARFRP1 ARG2 ARGFXP2 ARGLU1 ARHGAP1 ARHGAP10 ARHGAP11A
ARHGAP11B ARHGAP12 ARHGAP17 ARHGAP18 ARHGAP19 ARHGAP19-SLIT1 ARHGAP20 ARHGAP21 ARHGAP22 ARHGAP23 ARHGAP24 ARHGAP25 ARHGAP26 ARHGAP27 ARHGAP29 ARHGAP30 ARHGAP31 ARHGAP32 ARHGAP33 ARHGAP36 ARHGAP4 ARHGAP40 ARHGAP42 ARHGAP44 ARHGAP45
ARHGAP5 ARHGAP5-AS1 ARHGAP6 ARHGAP8 ARHGAP9 ARHGDIA ARHGDIB ARHGDIG ARHGEF1 ARHGEF10 ARHGEF11 ARHGEF12 ARHGEF15 ARHGEF16 ARHGEF17 ARHGEF18 ARHGEF19 ARHGEF2 ARHGEF25 ARHGEF26 ARHGEF26-AS1 ARHGEF28 ARHGEF3 ARHGEF33 ARHGEF37
ARHGEF39 ARHGEF4 ARHGEF40 ARHGEF6 ARHGEF7 ARHGEF9 ARID1A ARID1B ARID2 ARID3A ARID3B ARID3C ARID4A ARID4B ARID5A ARID5B ARIH1 ARIH2 ARIH2OS ARK2N ARL1 ARL10 ARL11 ARL13B ARL14EP
ARL15 ARL16 ARL2 ARL2-SNX15 ARL2BP ARL3 ARL4A ARL4C ARL4D ARL5A ARL5B ARL5C ARL6 ARL6IP1 ARL6IP4 ARL6IP5 ARL6IP6 ARL8A ARL8B ARL9 ARMC1 ARMC10 ARMC12 ARMC2 ARMC3
ARMC5 ARMC6 ARMC7 ARMC8 ARMC9 ARMCX1 ARMCX2 ARMCX3 ARMCX4 ARMCX5 ARMCX5-GPRASP2 ARMCX6 ARMH1 ARMH3 ARMH4 ARNT ARNT2 ARPC1A ARPC1B ARPC2 ARPC3 ARPC4 ARPC4-TTLL3 ARPC5 ARPC5L
ARPIN ARPIN-AP3S2 ARPP19 ARRB1 ARRB2 ARRDC1 ARRDC1-AS1 ARRDC2 ARRDC3 ARRDC4 ARSA ARSB ARSD ARSI ARSJ ARSK ARSL ART3 ART4 ART5 ARTN ARV1 ARVCF ARX AS3MT
ASAH1 ASAH2B ASAP1 ASAP1-IT1 ASAP2 ASAP3 ASB1 ASB10 ASB12 ASB13 ASB15 ASB16 ASB16-AS1 ASB2 ASB3 ASB6 ASB7 ASB8 ASB9 ASCC1 ASCC2 ASCC3 ASCL1 ASCL2 ASCL3
ASCL4 ASF1A ASF1B ASGR1 ASGR2 ASH1L ASH2L ASIC1 ASIC2 ASIC4 ASIP ASL ASMT ASMTL-AS1 ASNS ASNSD1 ASPG ASPH ASPHD1 ASPHD2 ASPM ASPN ASPNAT ASPRV1 ASPSCR1
ASRGL1 ASS1 ASTE1 ASTL ASTN1 ASTN2 ASXL1 ASXL2 ASXL3 ASZ1 ATAD1 ATAD2 ATAD2B ATAD3A ATAD3B ATAD5 ATCAY ATE1 ATF1 ATF2 ATF3 ATF4 ATF5 ATF6 ATF6B
ATF7 ATF7IP ATF7IP2 ATG10 ATG101 ATG12 ATG13 ATG14 ATG16L1 ATG16L2 ATG2A ATG2B ATG3 ATG4A ATG4B ATG4C ATG4D ATG5 ATG7 ATG9A ATIC ATL1 ATL2 ATL3 ATM
ATMIN ATN1 ATOH1 ATOH7 ATOH8 ATOSA ATOSB ATOX1 ATP10A ATP10D ATP11A ATP11AUN ATP11B ATP11C ATP12A ATP13A1 ATP13A2 ATP13A4 ATP1A1 ATP1A1-AS1 ATP1A3 ATP1B1 ATP1B2 ATP1B3 ATP1B4
ATP2A1 ATP2A2 ATP2A3 ATP2B2 ATP2B4 ATP2C1 ATP2C2 ATP4A ATP4B ATP5F1A ATP5F1B ATP5F1C ATP5F1E ATP5IF1 ATP5MC1 ATP5MC2 ATP5MC3 ATP5ME ATP5MF ATP5MF-PTCD1 ATP5MG ATP5MJ ATP5PB ATP5PD ATP5PF
ATP5PO ATP6AP1 ATP6AP2 ATP6V0A1 ATP6V0A2 ATP6V0A4 ATP6V0B ATP6V0C ATP6V0CP3 ATP6V0D1 ATP6V0E1 ATP6V0E2 ATP6V1A ATP6V1B1 ATP6V1B2 ATP6V1C1 ATP6V1C2 ATP6V1D ATP6V1E1 ATP6V1E2 ATP6V1F ATP6V1G1 ATP6V1G2 ATP6V1H ATP7A
ATP7B ATP8A1 ATP8A2 ATP8B1 ATP8B2 ATP8B3 ATP8B4 ATP8B5P ATP9A ATP9B ATPAF1 ATPAF2 ATPSCKMT ATR ATRAID ATRIP ATRN ATRNL1 ATRX ATXN1 ATXN10 ATXN1L ATXN2 ATXN2L ATXN3
ATXN3L ATXN7 ATXN7L1 ATXN7L2 ATXN7L3 ATXN7L3B ATXN8OS AUH AUNIP AUP1 AURKA AURKAIP1 AURKB AURKC AUTS2 AVEN AVIL AVL9 AVP AVPI1 AVPR1A AVPR1B AVPR2 AWAT1 AXDND1
AXIN1 AXIN2 AXL AZGP1P1 AZI2 AZIN1 AZIN2 B2M B3GALNT1 B3GALNT2 B3GALT2 B3GALT4 B3GALT5 B3GALT5-AS1 B3GALT6 B3GAT1 B3GAT2 B3GAT3 B3GLCT B3GNT1 B3GNT2 B3GNT3 B3GNT4 B3GNT5 B3GNT6
B3GNT8 B3GNT9 B4GALNT1 B4GALNT2 B4GALNT3 B4GALNT4 B4GALT1 B4GALT2 B4GALT3 B4GALT4 B4GALT5 B4GALT6 B4GALT7 B9D1 B9D2 BAALC BAALC-AS2 BABAM1 BABAM2 BACC1 BACE1 BACE2 BACH1 BACH2 BAD
BAG1 BAG2 BAG3 BAG4 BAG5 BAGE BAGE2 BAGE3 BAGE4 BAGE5 BAHCC1 BAHD1 BAIAP2 BAIAP2L1 BAIAP2L2 BAIAP3 BAK1 BAMBI BANF1 BANF2 BANK1 BANP BAP1 BARD1 BARHL1
BARHL2 BARX1 BARX2 BASP1 BASP1-AS1 BATF BATF2 BATF3 BAX BAZ1A BAZ1B BAZ2B BBC3 BBIP1 BBOF1 BBOX1 BBS1 BBS10 BBS12 BBS2 BBS4 BBS5 BBS7 BBS9 BBX
BCAM BCAN BCAP29 BCAP31 BCAR1 BCAR3 BCAS1 BCAS2 BCAS3 BCAS4 BCAT1 BCAT2 BCCIP BCDIN3D BCHE BCKDHA BCKDHB BCKDK BCL10 BCL11A BCL2 BCL2A1 BCL2L1 BCL2L10 BCL2L11
BCL2L12 BCL2L13 BCL2L14 BCL2L15 BCL2L2 BCL2L2-PABPN1 BCL3 BCL6 BCL6B BCL7A BCL7B BCL7C BCL9 BCL9L BCLAF1 BCO1 BCO2 BCORP1 BCRP2 BCRP3 BCS1L BDH1 BDH2 BDKRB1 BDKRB2
BDNF BDNF-AS BDP1 BEAN1 BECN1 BEGAIN BEND3 BEND4 BEND5 BEND6 BEND7 BEST1 BEST2 BEST4 BET1 BET1L BEX1 BEX2 BEX3 BEX4 BEX5 BFAR BFSP1 BFSP2 BGLAP
BGN BHLHA15 BHLHA9 BHLHE22 BHLHE40 BHLHE41 BHMT BHMT2 BICC1 BICD1 BICD2 BICDL1 BICDL2 BICDL3P BICRA BICRAL BID BIK BIN1 BIN3 BIRC2 BIRC3 BIRC5 BIRC6 BIRC7
BIVM BKGD BLCAP BLM BLMH BLOC1S1 BLOC1S1-RDH5 BLOC1S2 BLOC1S3 BLOC1S4 BLOC1S5 BLOC1S5-TXNDC5 BLOC1S6 BLTP2 BLVRA BLVRB BLZF1 BMAL1 BMAL2 BMERB1 BMF BMI1 BMP1 BMP10 BMP2
BMP2K BMP3 BMP6 BMP7 BMP8A BMP8B BMPER BMPR1A BMPR1B BMPR2 BMS1 BMS1P4 BMX BNC1 BNC2 BNIP1 BNIP2 BNIP3 BNIP3L BNIP5 BNIPL BOC BOD1 BOD1L1 BOK
BOK-AS1 BOLA1 BOLA3 BOLA3-DT BOLL BOP1 BORA BORCS5 BORCS6 BORCS7 BORCS7-ASMT BORCS8 BORCS8-MEF2B BPGM BPHL BPI BPIFB1 BPIFB6 BPNT1 BPNT2 BPTF BRAF BRAP BRAT1 BRCA1
BRCA2 BRCC3 BRD1 BRD10 BRD3 BRD3OS BRD4 BRD7 BRD8 BRD9 BRF1 BRF2 BRI3 BRI3BP BRICD5 BRINP1 BRINP2 BRINP3 BRIP1 BRIX1 BRK1 BRME1 BRMS1 BRMS1L BROX
BRPF1 BRPF3 BRS3 BRSK1 BRSK2 BRWD1 BRWD1-AS1 BRWD3 BSCL2 BSDC1 BSG BSN BSN-DT BSND BSPRY BST2 BSX BTAF1 BTBD1 BTBD10 BTBD16 BTBD17 BTBD18 BTBD19 BTBD2
BTBD3 BTBD6 BTBD7 BTBD8 BTBD9 BTC BTD BTF3 BTF3L4 BTF3P11 BTG1 BTG2 BTG3 BTG4 BTK BTN1A1 BTN2A1 BTN2A2 BTN2A3P BTN3A1 BTN3A2 BTNL9 BTRC BUB1 BUB1B
BUB3 BUD13 BUD31 BYSL BZW1 BZW2 C10orf105 C10orf53 C10orf55 C10orf67 C10orf71 C10orf88 C10orf95 C11orf16 C11orf21 C11orf24 C11ORF48 C11orf52 C11orf58 C11orf65 C11orf68 C11orf71 C11orf86 C11orf87 C11orf91
C11orf96 C12orf42 C12orf43 C12orf56 C12orf57 C12orf60 C12orf75 C12orf76 C14orf119 C14orf132 C14orf180 C14orf39 C14orf93 C15orf32 C15orf40 C15orf61 C16orf46 C16orf54 C16orf78 C16orf82 C16orf86 C16orf89 C16orf95 C17orf100 C17orf107
C17orf58 C17orf67 C17orf75 C18ORF21 C18orf32 C18orf54 C18orf63 C19orf12 C19orf25 C19orf33 C19orf44 C19orf47 C19orf48P C19orf53 C19orf73 C19orf81 C1D C1GALT1 C1GALT1C1 C1orf105 C1orf115 C1orf116 C1orf122 C1orf146 C1orf159
C1orf174 C1orf185 C1orf198 C1orf21 C1orf210 C1orf216 C1orf220 C1orf226 C1orf35 C1orf50 C1orf52 C1orf53 C1orf54 C1orf56 C1orf74 C1orf87 C1orf94 C1QB C1QBP C1QC C1QL1 C1QL2 C1QL3 C1QL4 C1QTNF1
C1QTNF12 C1QTNF2 C1QTNF3 C1QTNF4 C1QTNF6 C1QTNF9 C1R C1RL C1RL-AS1 C1S C20orf141 C20orf144 C20orf173 C20orf203 C20orf96 C21orf58 C21orf91 C22orf15 C22orf23 C22orf31 C22orf39 C2CD2 C2CD2L C2CD3 C2CD4A
C2CD4B C2CD4C C2CD4D C2CD5 C2orf15 C2orf42 C2orf68 C2orf69 C2orf72 C2orf76 C2orf80 C3 C3AR1 C3orf18 C3orf38 C3orf52 C3orf62 C3orf70 C3orf80 C4BPA C4BPB C4orf33 C4orf36 C4orf46 C4orf51
C5AR1 C5AR2 C5orf15 C5orf22 C5orf24 C5orf34 C5orf46 C5orf47 C5orf63 C6orf118 C6orf120 C6orf132 C6orf141 C6orf52 C6orf62 C6orf89 C7orf25 C7orf33 C7orf57 C8G C8orf33 C8orf34 C8orf44 C8orf44-SGK3 C8orf48
C8orf58 C8orf76 C8orf82 C9 C9orf152 C9orf163 C9orf40 C9orf43 C9orf50 C9orf72 C9orf78 C9orf85 CA1 CA10 CA11 CA12 CA13 CA14 CA2 CA3 CA4 CA5B CA5BP1 CA6 CA7
CA8 CA9 CAAP1 CAB39 CAB39L CABCOCO1 CABIN1 CABLES1 CABLES2 CABP1 CABYR CACFD1 CACHD1 CACNA1A CACNA1C CACNA1D CACNA1E CACNA1F CACNA1G CACNA1H CACNA1I CACNA2D1 CACNA2D2 CACNA2D3 CACNA2D4
CACNB1 CACNB2 CACNB3 CACNB4 CACNG1 CACNG3 CACNG4 CACNG5 CACNG6 CACNG7 CACNG8 CACTIN CACTIN-AS1 CACUL1 CACYBP CAD CADM1 CADM2 CADM3 CADM4 CADPS CADPS2 CAGE1 CAHM CALB1
CALCA CALCB CALCOCO1 CALCOCO2 CALCR CALCRL CALD1 CALHM1 CALHM2 CALHM3 CALHM4 CALHM5 CALHM6 CALM1 CALM2 CALM3 CALML3 CALML4 CALML5 CALML6 CALN1 CALR CALR3 CALU CALY
CAMK1 CAMK1D CAMK1G CAMK2A CAMK2B CAMK2D CAMK2G CAMK2N1 CAMK2N2 CAMK4 CAMKK1 CAMKK2 CAMKMT CAMKV CAMLG CAMSAP1 CAMSAP2 CAMSAP3 CAMTA1 CAMTA2 CAND1 CAND2 CANT1 CANX CAP1
CAP2 CAPG CAPN1 CAPN10 CAPN13 CAPN15 CAPN2 CAPN5 CAPN6 CAPN7 CAPN9 CAPNS1 CAPRIN1 CAPRIN2 CAPS2 CAPSL CAPZA1 CAPZA2 CAPZB CARD10 CARD11 CARD19 CARD6 CARD8 CARD8-AS1
CARD9 CARF CARHSP1 CARINH CARM1 CARMIL1 CARMIL3 CARMN CARNMT1 CARNS1 CARS1 CARS2 CARTPT CASC15 CASC2 CASC3 CASD1 CASK CASKIN1 CASKIN2 CASP10 CASP2 CASP3 CASP4 CASP6
CASP7 CASP8 CASP8AP2 CASP9 CASQ1 CASR CAST CASTOR1 CASTOR2 CASTOR3P CASZ1 CAT CATIP CATSPER1 CATSPER2P1 CATSPER3 CATSPER4 CATSPERD CATSPERE CATSPERG CAV1 CAV2 CBFA2T2 CBFA2T3 CBFB
CBL CBLB CBLC CBLIF CBLL1 CBLN1 CBLN3 CBLN4 CBR1 CBR3 CBR4 CBS CBX1 CBX2 CBX3 CBX3P2 CBX4 CBX5 CBX6 CBX7 CBX8 CBY1 CBY3 CC2D1A CC2D1B
CC2D2A CC2D2B CCAR1 CCAR2 CCBE1 CCDC102A CCDC102B CCDC106 CCDC107 CCDC110 CCDC112 CCDC116 CCDC117 CCDC12 CCDC120 CCDC121 CCDC122 CCDC124 CCDC126 CCDC127 CCDC13 CCDC134 CCDC136 CCDC137 CCDC138
CCDC14 CCDC141 CCDC142 CCDC144BP CCDC144CP CCDC146 CCDC148 CCDC149 CCDC15 CCDC150 CCDC152 CCDC157 CCDC159 CCDC160 CCDC162P CCDC163 CCDC167 CCDC169 CCDC169-SOHLH2 CCDC170 CCDC171 CCDC172 CCDC174 CCDC175 CCDC177
CCDC178 CCDC18 CCDC180 CCDC181 CCDC183 CCDC184 CCDC185 CCDC186 CCDC190 CCDC191 CCDC196 CCDC197 CCDC22 CCDC24 CCDC25 CCDC27 CCDC28A CCDC28B CCDC3 CCDC32 CCDC33 CCDC34 CCDC38 CCDC39 CCDC40
CCDC42 CCDC43 CCDC47 CCDC50 CCDC51 CCDC54 CCDC57 CCDC59 CCDC6 CCDC60 CCDC61 CCDC62 CCDC63 CCDC66 CCDC68 CCDC69 CCDC7 CCDC71 CCDC71L CCDC73 CCDC74A CCDC74B CCDC77 CCDC78 CCDC8
CCDC80 CCDC81 CCDC82 CCDC83 CCDC85A CCDC85B CCDC85C CCDC86 CCDC87 CCDC88A CCDC88B CCDC88C CCDC89 CCDC9 CCDC90B CCDC92 CCDC93 CCDC97 CCDC9B CCER1 CCIN CCK CCKAR CCKBR CCL1
CCL19 CCL2 CCL24 CCL25 CCL26 CCL27 CCL28 CCM2 CCM2L CCN1 CCN2 CCN3 CCNA1 CCNA2 CCNB1 CCNB1IP1 CCNB2 CCNC CCND1 CCND2 CCND3 CCNDBP1 CCNE1 CCNE2 CCNF
CCNG1 CCNG2 CCNH CCNI CCNI2 CCNJ CCNJL CCNK CCNL1 CCNL2 CCNO CCNP CCNQ CCNT1 CCNT2 CCNY CCNYL1 CCP110 CCPG1 CCR1 CCR10 CCR4 CCR5 CCRL2 CCS
CCSAP CCSER1 CCSER2 CCT2 CCT3 CCT4 CCT5 CCT6A CCT6A2P CCT6A3P CCT6B CCT7 CCT8 CCT8L2 CCZ1 CCZ1B CD101 CD109 CD151 CD160 CD164 CD164L2 CD177 CD19 CD1A
CD1D CD2 CD200 CD207 CD209 CD22 CD226 CD24 CD247 CD248 CD27 CD274 CD276 CD2AP CD2BP2 CD300A CD300LG CD302 CD320 CD33 CD34 CD37 CD38 CD3D CD3G
CD4 CD40 CD40LG CD44 CD46 CD47 CD48 CD52 CD55 CD58 CD59 CD6 CD63 CD68 CD69 CD7 CD72 CD74 CD79A CD80 CD81 CD82 CD83 CD84 CD8A
CD8B CD9 CD99L2 CD99P1 CDA CDADC1 CDAN1 CDC123 CDC14A CDC14B CDC16 CDC20 CDC20B CDC23 CDC25A CDC25B CDC25C CDC26 CDC27 CDC34 CDC37 CDC37L1 CDC40 CDC42 CDC42BPA
CDC42BPG CDC42EP1 CDC42EP2 CDC42EP3 CDC42EP4 CDC42EP5 CDC42SE1 CDC42SE2 CDC45 CDC5L CDC6 CDC7 CDC73 CDCA2 CDCA3 CDCA4 CDCA5 CDCA7 CDCA7L CDCA8 CDCP1 CDCP2 CDH1 CDH10 CDH11
CDH12 CDH13 CDH15 CDH17 CDH18 CDH2 CDH20 CDH22 CDH23 CDH24 CDH3 CDH4 CDH5 CDH6 CDH7 CDH8 CDH9 CDHR1 CDHR2 CDHR3 CDHR4 CDHR5 CDIN1 CDIP1 CDIPT
CDK1 CDK10 CDK11A CDK11B CDK12 CDK13 CDK15 CDK16 CDK17 CDK18 CDK19 CDK2 CDK20 CDK2AP1 CDK3 CDK4 CDK5R1 CDK5R2 CDK5RAP1 CDK5RAP2 CDK5RAP3 CDK6 CDK7 CDK8 CDK9
CDKAL1 CDKL1 CDKL2 CDKL3 CDKL4 CDKL5 CDKN1A CDKN1B CDKN1C CDKN2A CDKN2A-AS1 CDKN2AIP CDKN2B CDKN2B-AS1 CDKN2C CDKN2D CDKN3 CDNF CDO1 CDON CDPF1 CDR2 CDR2L CDRT15P3 CDRT4
CDRT7 CDS1 CDS2 CDT1 CDV3 CDX2 CDX4 CDYL CDYL2 CEACAM1 CEACAM20 CEACAM4 CEACAM7 CEACAM8 CEBPA CEBPB CEBPD CEBPE CEBPG CEBPZ CECR2 CECR3 CECR7 CEL CELA1
CELA2A CELF1 CELF3 CELF4 CELF5 CELF6 CELSR1 CELSR3 CEMIP CEMP1 CENATAC CEND1 CENPA CENPB CENPBD1P CENPC CENPE CENPF CENPH CENPI CENPK CENPL CENPM CENPN CENPO
CENPP CENPQ CENPS CENPS-CORT CENPT CENPU CENPV CENPW CEP104 CEP112 CEP120 CEP126 CEP128 CEP131 CEP135 CEP15 CEP152 CEP162 CEP164 CEP170 CEP170B CEP19 CEP192 CEP20 CEP250
CEP290 CEP295 CEP350 CEP41 CEP43 CEP44 CEP55 CEP57 CEP57L1 CEP63 CEP68 CEP70 CEP72 CEP76 CEP78 CEP83 CEP85 CEP85L CEP89 CEP95 CEP97 CEPT1 CER1 CERCAM CERK
CERKL CERS1 CERS2 CERS4 CERS5 CERS6 CERT1 CES1P1 CES2 CES3 CES4A CETN1 CETN2 CETN3 CETN4P CETP CFAP100 CFAP119 CFAP126 CFAP141 CFAP144 CFAP157 CFAP161 CFAP184 CFAP20
CFAP206 CFAP20DC CFAP210 CFAP221 CFAP263 CFAP276 CFAP298 CFAP299 CFAP300 CFAP36 CFAP410 CFAP418 CFAP43 CFAP44 CFAP45 CFAP46 CFAP47 CFAP52 CFAP53 CFAP57 CFAP58 CFAP61 CFAP68 CFAP69 CFAP70
CFAP73 CFAP74 CFAP77 CFAP90 CFAP91 CFAP92 CFAP95 CFAP97 CFAP97D1 CFD CFDP1 CFH CFHR2 CFI CFL1 CFL1P1 CFL2 CFLAR CFLAR-AS1 CFP CFTR CGAS CGB2 CGB7 CGGBP1
CGN CGNL1 CGREF1 CGRRF1 CH25H CHAC1 CHAC2 CHAD CHADL CHAF1A CHAF1B CHAMP1 CHAT CHCHD1 CHCHD10 CHCHD2 CHCHD3 CHCHD4 CHCHD5 CHCHD6 CHCHD7 CHCT1 CHD1L CHD2 CHD3
CHD4 CHD5 CHD6 CHD7 CHD8 CHD9 CHDH CHEK1 CHEK2 CHEK2P2 CHERP CHFR CHGA CHGB CHI3L1 CHIC1 CHIC2 CHID1 CHKA CHKB CHKB-CPT1B CHL1 CHLSN CHM CHML
CHMP1A CHMP1B CHMP2A CHMP2B CHMP3 CHMP4A CHMP4B CHMP4C CHMP5 CHMP6 CHMP7 CHN1 CHN2 CHODL CHORDC1 CHP1 CHP2 CHPF CHPF2 CHPT1 CHRAC1 CHRD CHRDL1 CHRDL2 CHRM2
CHRM4 CHRM5 CHRNA1 CHRNA10 CHRNA2 CHRNA3 CHRNA5 CHRNA7 CHRNA9 CHRNB1 CHRNB2 CHRNB3 CHRNB4 CHRNE CHRNG CHST1 CHST10 CHST11 CHST12 CHST13 CHST14 CHST15 CHST2 CHST3 CHST4
CHST5 CHST6 CHST7 CHST8 CHST9 CHSY1 CHSY3 CHTF18 CHTF8 CHTOP CHUK CHURC1 CHURC1-FNTB CIAO1 CIAO2A CIAO2B CIAO3 CIAPIN1 CIART CIB1 CIB2 CIB4 CIBAR1 CIBAR1-DT CIBAR2
CIC CIDEA CIDEB CIDECP1 CIITA CILK1 CILP CILP2 CIMAP1A CIMAP1B CIMAP1C CIMAP2 CIMIP1 CIMIP2A CIMIP2B CIMIP5 CIMIP6 CINP CIP2A CIPC CIRBP CIRBP-AS1 CIROZ CIRSR CISD1
CISD2 CISD3 CIT CITED1 CITED2 CITED4 CIZ1 CKAP2 CKAP2L CKAP4 CKAP5 CKB CKLF CKLF-CMTM1 CKM CKMT2 CKS1B CKS2 CLASP1 CLASP2 CLASRP CLBA1 CLCA1 CLCC1 CLCF1
CLCN1 CLCN2 CLCN3 CLCN4 CLCN5 CLCN6 CLCN7 CLCNKA CLDN1 CLDN11 CLDN12 CLDN15 CLDN19 CLDN22 CLDN23 CLDN24 CLDN3 CLDN4 CLDN5 CLDN6 CLDN7 CLDN9 CLDND1 CLDND2 CLEC11A
CLEC12A CLEC14A CLEC16A CLEC1A CLEC2B CLEC2L CLEC3B CLEC4D CLEC4E CLEC4G CLEC4GP1 CLEC4M CLEC9A CLECL1 CLGN CLHC1 CLIC2 CLIC3 CLIC4 CLIC5 CLIC6 CLINT1 CLIP1 CLIP2 CLIP3
CLIP4 CLK1 CLK2 CLK3 CLK4 CLMB CLMN CLMP CLN3 CLN5 CLN6 CLN8 CLNK CLNS1A CLOCK CLP1 CLPB CLPP CLPS CLPSL2 CLPTM1 CLPTM1L CLPX CLRN1 CLRN1-AS1

Gene set: RBBP5
retinoblastoma binding protein 5. This gene encodes a ubiquitously expressed nuclear protein which belongs to a highly conserved subfamily of WD-repeat proteins. The encoded protein binds directly to retinoblastoma protein, which regulates cell proliferation. It interacts preferentially with the underphosphorylated retinoblastoma protein via the E1A-binding pocket B. Three alternatively spliced transcript variants that encode different protein isoforms have been described for this gene. [provided by RefSeq, Jul 2010] (NCBI Entrez Gene Database, 5929)
Link: http://www.ncbi.nlm.nih.gov/gene/5929
